Organism: Mus musculus
Source: miEAA, GO Annotations indirect mature

microRNAs (9):
- mmu-miR-7b-5p
- mmu-miR-324-3p
- mmu-miR-200a-3p
- mmu-miR-680
- mmu-miR-9-5p
- mmu-miR-203-5p
- mmu-miR-185-5p
- mmu-miR-434-3p
- mmu-miR-690

microRNA set: renal inner medulla development (GO:0072053)
